Gene set: HDAC6 (part 3 of 4)
Species: Homo sapiens
Database: Harmonizome dataset ENCODE Transcription Factor Targets
Description: histone deacetylase 6. Histones play a critical role in transcriptional regulation, cell cycle progression, and developmental events. Histone acetylation/deacetylation alters chromosome structure and affects transcription factor access to DNA. The protein encoded by this gene belongs to class II of the histone deacetylase/acuc/apha family. It contains an internal duplication of two catalytic domains which appear to function independently of each other. This protein possesses histone deacetylase activity and represses transcription. [provided by RefSeq, Jul 2008] (NCBI Entrez Gene Database, 10013)
Link: http://www.ncbi.nlm.nih.gov/gene/10013
Set type: transcription factor
Association: target gene-transcription factor associations by binding of transcription factor near transcription start site of gene
Measurement: transcription factor DNA-binding by ChIP-seq

Genes, continued:
LRRC46, LRRC49, LRRC55, LRRC57, LRRC58, LRRC59, LRRC8A, LRRC8B, LRRC8C, LRRC8C-DT, LRRC8D, LRRCC1, LRRFIP2, LRRIQ4, LRRK1, LRRN1, LRRN4, LRRTM1, LRRTM2, LRTM2, LRWD1, LSAMP, LSG1, LSM1, LSM10,
LSM11, LSM14A, LSM14B, LSM4, LSM5, LSM7, LSP1, LSR, LSS, LTA4H, LTB4R2, LTBP1, LTBP2, LTBP3, LTC4S, LTF, LTK, LTN1, LTO1, LTV1, LUC7L, LUC7L2, LUC7L3, LURAP1L, LUZP1,
LUZP4, LXN, LY6E, LY6E-DT, LY6H, LY86, LYAR, LYG2, LYLDT1, LYN, LYPD1, LYPD3, LYPD4, LYPD6, LYPLAL1, LYRM1, LYRM2, LYRM4, LYRM7, LYSMD1, LYSMD2, LYSMD3, LYSMD4, LYST, LYZL4,
LYZL6, LZIC, LZTFL1, LZTS1, LZTS2, M6PR, MAB21L2, MAB21L4, MACC1, MACF1, MACIR, MACROH2A1, MACROH2A2, MAD1L1, MAD2L1, MAD2L2, MADD, MAEA, MAF, MAF1, MAFA, MAFB, MAFG, MAFG-AS1, MAFK,
MAG, MAGEA10, MAGEA12, MAGEA8, MAGED2, MAGEF1, MAGEH1, MAGI1, MAGI3, MAGOH, MAGOHB, MAIP1, MAK, MAK16, MAL, MALAT1, MALSU1, MALT1, MAMDC2, MAML1, MAML2, MAML3, MAMLD1, MAMSTR, MAN1A1,
MAN1A2, MAN1B1, MAN1C1, MAN2A1, MAN2A2, MAN2B1, MAN2C1, MANBA, MANBAL, MANEA, MANEAL, MANF, MAP10, MAP1B, MAP1LC3B, MAP1LC3B2, MAP1LC3C, MAP1S, MAP2K1, MAP2K2, MAP2K4, MAP2K5, MAP2K7, MAP3K10, MAP3K11,
MAP3K12, MAP3K13, MAP3K14, MAP3K21, MAP3K3, MAP3K4, MAP3K5, MAP3K7, MAP3K7CL, MAP3K8, MAP4, MAP4K1, MAP4K2, MAP4K3, MAP4K4, MAP4K5, MAP6D1, MAP7, MAP7D1, MAPDA, MAPK11, MAPK12, MAPK13, MAPK14, MAPK15,
MAPK1IP1L, MAPK3, MAPK6, MAPK8, MAPK8IP3, MAPK9, MAPKAP1, MAPKAPK5, MAPKAPK5-AS1, MAPKBP1, MAPRE1, MAPRE2, MAPRE3, MAPT, MARCHF1, MARCHF11, MARCHF2, MARCHF3, MARCHF5, MARCHF6, MARCHF7, MARCHF8, MARCHF9, MARCKS, MARCKSL1,
MARF1, MARK2P9, MARK3, MARK4, MARS2, MARVELD1, MASP1, MASP2, MAST1, MAST2, MAST4, MASTL, MAT2A, MATCAP1, MATCAP2, MATK, MATN2, MATN3, MATN4, MATR3, MAU2, MAVS, MAX, MAZ, MB,
MB21D2, MBD1, MBD3, MBD4, MBD5, MBD6, MBIP, MBL1P, MBLAC1, MBLAC2, MBNL1, MBNL2, MBOAT1, MBOAT7, MBTD1, MBTPS1, MBTPS2, MC1R, MC2R, MC5R, MCAM, MCAT, MCCC1, MCCC2, MCEE,
MCF2L, MCF2L-AS1, MCF2L2, MCHR1, MCIDAS, MCL1, MCM10, MCM2, MCM4, MCM5, MCM7, MCM8, MCMBP, MCOLN1, MCOLN3, MCPH1, MCRIP1, MCTP1, MCTS1, MCTS2, MCU, MCUB, MCUR1, MDC1, MDGA2,
MDH1, MDH2, MDK, MDM2, MDM4, MDN1, MDP1, MDS2, ME1, ME3, MEAF6, MEAK7, MECOM, MECR, MED11, MED12, MED12L, MED13, MED14, MED17, MED18, MED19, MED20, MED21, MED22,
MED23, MED26, MED27, MED29, MED30, MED31, MED4, MEDAG, MEF2A, MEF2B, MEGF10, MEGF11, MEGF6, MEGF8, MEGF9, MEI1, MEIG1, MEIS1, MEIS2, MEIS3, MELK, MEMO1, MEOX1, MEOX2, MEP1A,
MEP1B, MEPCE, MERTK, MESD, MESP1, MESP2, MET, METAP1, METAP1D, METAP2, METTL13, METTL14, METTL15, METTL16, METTL18, METTL21A, METTL23, METTL24, METTL25, METTL26, METTL2A, METTL2B, METTL4, METTL5, METTL6,
METTL8, METTL9, MEX3A, MEX3B, MEX3C, MFAP1, MFAP3, MFAP4, MFHAS1, MFN1, MFN2, MFRP, MFSD1, MFSD11, MFSD12, MFSD2A, MFSD2B, MFSD6, MFSD8, MGA, MGAT2, MGAT3, MGC12916, MGC16275, MGLL,
MGME1, MGRN1, MGST1, MGST3, MIA2, MIA3, MIAT, MIB1, MICAL1, MICAL2, MICAL3, MICALL1, MICALL2, MICOS13, MICU1, MICU2, MID1IP1, MIDN, MIEF2, MIEN1, MIER1, MIER2, MIER3, MIF, MIF4GD,
MIGA2, MIIP, MIMS1, MIMS2, MINAR1, MINDY1, MINDY2, MINDY3, MINDY4, MINPP1, MIOS, MIOX, MIP, MIPEP, MIPOL1, MIR1-1, MIR105-1, MIR105-2, MIR106A, MIR106B, MIR10A, MIR1179, MIR1181, MIR1182, MIR1185-1,
MIR1185-2, MIR1193, MIR1197, MIR1204, MIR1205, MIR1208, MIR1224, MIR1226, MIR1228, MIR1229, MIR1231, MIR1238, MIR124-1, MIR1246, MIR1250, MIR1252, MIR126, MIR1260A, MIR1260B, MIR1264, MIR1266, MIR127, MIR1276, MIR1281, MIR1282,
MIR1289-2, MIR129-2, MIR1292, MIR130A, MIR130B, MIR1322, MIR1324, MIR133A2, MIR134, MIR135A1, MIR135B, MIR136, MIR138-1, MIR139, MIR140, MIR141, MIR142, MIR143, MIR144, MIR145, MIR1469, MIR146B, MIR148A, MIR150, MIR153-1,
MIR1538, MIR1539, MIR155HG, MIR181A2HG, MIR181C, MIR181D, MIR1827, MIR184, MIR188, MIR18B, MIR1908, MIR191, MIR1913, MIR1914, MIR1915, MIR1915HG, MIR192, MIR193B, MIR195, MIR196A1, MIR196A2, MIR1976, MIR19B1, MIR19B2, MIR200A,
MIR200B, MIR200C, MIR202, MIR203A, MIR203B, MIR205, MIR20B, MIR21, MIR210, MIR210HG, MIR211, MIR219A2, MIR219B, MIR22, MIR223, MIR2276, MIR2278, MIR22HG, MIR23A, MIR23AHG, MIR24-2, MIR25, MIR26A1, MIR26A2, MIR26B,
MIR27A, MIR2861, MIR296, MIR298, MIR299, MIR29A, MIR29B1, MIR29C, MIR301B, MIR302A, MIR302B, MIR302C, MIR302D, MIR3064, MIR3065, MIR30C1, MIR30E, MIR3121, MIR3124, MIR3125, MIR3126, MIR3127, MIR3128, MIR3131, MIR3138,
MIR3142, MIR3143, MIR3151, MIR3153, MIR3158-1, MIR3158-2, MIR3169, MIR3175, MIR3177, MIR3178, MIR3182, MIR3187, MIR3188, MIR3189, MIR3190, MIR3191, MIR3193, MIR3196, MIR3199-1, MIR3199-2, MIR320A, MIR320B1, MIR323A, MIR323B, MIR324,
MIR328, MIR329-1, MIR329-2, MIR330, MIR338, MIR33A, MIR33B, MIR345, MIR34A, MIR34B, MIR34C, MIR3605, MIR3613, MIR3614, MIR3615, MIR3616, MIR3620, MIR3621, MIR363, MIR3649, MIR3650, MIR3651, MIR3652, MIR3653, MIR3655,
MIR3656, MIR365A, MIR3661, MIR3665, MIR367, MIR3677, MIR3678, MIR3679, MIR3680-1, MIR3684, MIR3690, MIR376C, MIR377, MIR378D2, MIR378E, MIR380, MIR382, MIR3907, MIR3911, MIR3912, MIR3913-1, MIR3913-2, MIR3917, MIR3918, MIR3925,
MIR3935, MIR3936HG, MIR3939, MIR3940, MIR3945, MIR3960, MIR3975, MIR425, MIR4251, MIR4254, MIR4255, MIR4256, MIR4257, MIR4261, MIR4262, MIR4270, MIR4277, MIR4278, MIR4281, MIR4287, MIR4289, MIR429, MIR4290, MIR4291, MIR4292,
MIR4294, MIR4298, MIR4304, MIR4309, MIR431, MIR4310, MIR4313, MIR4317, MIR4318, MIR432, MIR4321, MIR4322, MIR4323, MIR4326, MIR4329, MIR433, MIR4417, MIR4426, MIR4427, MIR4432, MIR4434, MIR4441, MIR4442, MIR4449, MIR4453,
MIR4453HG, MIR4461, MIR4464, MIR4467, MIR4469, MIR4472-2, MIR4478, MIR4479, MIR448, MIR4482, MIR4486, MIR4488, MIR4491, MIR4498, MIR449C, MIR450A1, MIR450A2, MIR450B, MIR4515, MIR4519, MIR451A, MIR451B, MIR452, MIR4521, MIR4522,
MIR4523, MIR4530, MIR4531, MIR4534, MIR4535, MIR4536-1, MIR4632, MIR4635, MIR4638, MIR4639, MIR4641, MIR4647, MIR4648, MIR4649, MIR4651, MIR4656, MIR4658, MIR4659A, MIR4659B, MIR4663, MIR4664, MIR4665, MIR4666A, MIR4669, MIR4670,
MIR4672, MIR4673, MIR4674, MIR4676, MIR4678, MIR4681, MIR4683, MIR4687, MIR4689, MIR4690, MIR4692, MIR4694, MIR4695, MIR4696, MIR4700, MIR4701, MIR4703, MIR4706, MIR4707, MIR4708, MIR4710, MIR4712, MIR4716, MIR4717, MIR4721,
MIR4722, MIR4727, MIR4728, MIR4729, MIR4732, MIR4734, MIR4736, MIR4737, MIR4738, MIR4739, MIR4740, MIR4741, MIR4743, MIR4745, MIR4746, MIR4749, MIR4750, MIR4751, MIR4754, MIR4756, MIR4757, MIR4759, MIR4763, MIR4764, MIR4769,
MIR4779, MIR4781, MIR4783, MIR4784, MIR4785, MIR4787, MIR4798, MIR4800, MIR4801, MIR484, MIR485, MIR487A, MIR490, MIR494, MIR496, MIR497, MIR497HG, MIR500A, MIR502, MIR504, MIR5047, MIR505, MIR508, MIR532, MIR542,
MIR548A1, MIR548AN, MIR548O2, MIR551A, MIR564, MIR569, MIR570, MIR573, MIR580, MIR583, MIR589, MIR596, MIR598, MIR600, MIR600HG, MIR601, MIR611, MIR612, MIR615, MIR618, MIR623, MIR626, MIR631, MIR632, MIR634,
MIR635, MIR636, MIR637, MIR638, MIR639, MIR641, MIR645, MIR647, MIR648, MIR650, MIR657, MIR658, MIR660, MIR661, MIR662, MIR663A, MIR663B, MIR668, MIR671, MIR675, MIR7-3, MIR7-3HG, MIR718, MIR758, MIR760,
MIR762, MIR765, MIR766, MIR767, MIR769, MIR770, MIR9-1, MIR9-3, MIR922, MIR92A1, MIR92A2, MIR92B, MIR93, MIR933, MIR934, MIR935, MIR936, MIR938, MIR939, MIR940, MIR942, MIR98, MIR99B, MIRLET7A3, MIRLET7B,
MIRLET7D, MIRLET7E, MIRLET7F2, MIRLET7I, MIS12, MIS18BP1, MISO1, MITD1, MITF, MIX23, MIXL1, MKKS, MKNK1, MKNK2, MKRN2, MKRN3, MKS1, MKX, MLANA, MLF2, MLH1, MLH3, MLLT10, MLLT10P1, MLLT3,
MLLT6, MLN, MLNR, MLX, MLXIP, MLYCD, MMAA, MMACHC, MMADHC, MMD, MME, MMGT1, MMP1, MMP11, MMP14, MMP15, MMP17, MMP19, MMP2, MMP24, MMP25, MMP28, MMP9, MMRN2, MMS19,
MMUT, MN1, MNAT1, MND1, MNMIP1, MNS1, MOAP1, MOB1B, MOB3A, MOB3B, MOB3C, MOB4, MOBP, MOCOS, MOCS2, MOCS3, MOGAT2, MOGS, MON1A, MON1B, MON2, MORC2, MORC3, MORC4, MORF4L1,
MORF4L2, MORN2, MORN4, MORN5, MOS, MOSMO, MOSPD1, MOSPD2, MOSPD3, MOV10, MOV10L1, MPC1, MPC2, MPG, MPHOSPH10, MPHOSPH8, MPHOSPH9, MPLKIP, MPND, MPO, MPP2, MPP3, MPPE1, MPPED1, MPPED2,
MPRIP, MPV17, MPV17L2, MPZL1, MPZL2, MR1, MRAP2, MRAS, MRC2, MRE11, MREG, MRFAP1L1, MRGPRD, MRGPRG-AS1, MRGPRX1, MRGPRX4, MRI1, MRM1, MRM2, MRM3, MROH2B, MRPL1, MRPL10, MRPL11, MRPL13,
MRPL15, MRPL16, MRPL18, MRPL19, MRPL2, MRPL20, MRPL21, MRPL22, MRPL23-AS1, MRPL24, MRPL27, MRPL3, MRPL30, MRPL32, MRPL33, MRPL34, MRPL35, MRPL38, MRPL39, MRPL4, MRPL41, MRPL42, MRPL43, MRPL44, MRPL46,
MRPL47, MRPL48, MRPL49, MRPL50, MRPL51, MRPL52, MRPL53, MRPL54, MRPL55, MRPL57, MRPL58, MRPL9, MRPS10, MRPS11, MRPS12, MRPS14, MRPS15, MRPS16, MRPS17, MRPS18A, MRPS18C, MRPS21, MRPS22, MRPS23, MRPS25,
MRPS26, MRPS27, MRPS28, MRPS30, MRPS31, MRPS33, MRPS35, MRPS5, MRPS6, MRPS7, MRRF, MRS2, MRTFA, MRTFB, MRTO4, MS4A3, MS4A5, MS4A8, MSANTD2, MSANTD3, MSANTD3-TMEFF1, MSANTD4, MSH2, MSH4, MSH6,
MSI1, MSI2, MSL2, MSL3, MSLN, MSMO1, MSN, MSRA, MSRB1, MSRB2, MST1, MST1R, MSTO1, MSX1, MSX2, MSX2P1, MT1A, MT1DP, MT1E, MT1IP, MT1L, MT1M, MT1X, MT2A, MT3,
MT4, MTA2, MTA3, MTARC1, MTARC2, MTBP, MTCH1, MTCH2, MTCL1, MTCL2, MTCP1, MTDH, MTERF1, MTERF2, MTERF3, MTF1, MTF2, MTFMT, MTFP1, MTFR1, MTFR1L, MTG1, MTG2, MTHFD1, MTHFD2,
MTHFD2L, MTHFS, MTHFSD, MTIF2, MTIF3, MTM1, MTMR1, MTMR10, MTMR2, MTMR6, MTMR7, MTMR8, MTMR9, MTNAP1, MTNR1A, MTOR, MTR, MTRES1, MTREX, MTRF1L, MTRFR, MTRNR2L1, MTRR, MTTP, MTURN,
MTUS1, MTX1, MTX2, MUC1, MUC4, MUCL1, MUCL3, MUL1, MUM1, MUS81, MUTYH, MVB12A, MVB12B, MVD, MX2, MXD1, MXD3, MXI1, MXRA5, MXRA7, MYB, MYBL1, MYBL2, MYBPC1, MYD88,
MYDGF, MYEOV, MYF5, MYF6, MYG1, MYH10, MYH11, MYH6, MYH7, MYH9, MYL11, MYL12A, MYL2, MYL4, MYL6, MYL9, MYLIP, MYLK-AS1, MYNN, MYO15A, MYO15B, MYO18A, MYO19, MYO1C, MYO1D,
MYO1E, MYO1F, MYO1G, MYO1H, MYO3B, MYO5C, MYO6, MYO7A, MYO9A, MYO9B, MYOD1, MYOG, MYOM1, MYORG, MYOZ1, MYOZ3, MYPOP, MYRIP, MYSM1, MYT1, MYZAP, MZB1, MZF1, MZT1, MZT2A,
MZT2B, N4BP1, N4BP2, N4BP2L1, N4BP2L2, NAA11, NAA15, NAA16, NAA25, NAA30, NAA38, NAA50, NAA60, NAAA, NAALADL1, NAB2, NABP1, NACA4P, NACC1, NADK, NADK2, NADSYN1, NAE1, NAF1, NAGA,
NAGK, NAGLU, NAGPA, NAGS, NAIF1, NAMPT, NANOS1, NANP, NANS, NAP1L1, NAP1L4, NAP1L5, NAPA, NAPEPLD, NAPG, NAPRT, NARF, NARS1, NARS2, NASP, NAT10, NAT16, NAT9, NAV1, NAXD,
NAXE, NBAS, NBEA, NBN, NBPF1, NBPF15, NBPF3, NBR1, NBR2, NCAPD2, NCAPD3, NCAPG, NCAPG2, NCAPH, NCAPH2, NCBP1, NCBP2, NCEH1, NCK1, NCK2, NCKAP1, NCKAP1L, NCKAP5L, NCKIPSD, NCLN,
NCOA2, NCOA3, NCOA4, NCOA6, NCOA7, NCOR1, NCOR2, NCR1, NCR2, NCR3LG1, NCS1, NCSTN, NDC1, NDC80, NDE1, NDEL1, NDFIP1, NDN, NDOR1, NDRG1, NDRG3, NDRG4, NDST1, NDUFA1, NDUFA10,
NDUFA11, NDUFA12, NDUFA13, NDUFA2, NDUFA3, NDUFA5, NDUFA6, NDUFA7, NDUFA8, NDUFAF1, NDUFAF2, NDUFAF3, NDUFAF4, NDUFAF5, NDUFAF6, NDUFAF7, NDUFAF8, NDUFB1, NDUFB10, NDUFB11, NDUFB2, NDUFB3, NDUFB5, NDUFB6, NDUFB7,
NDUFB9, NDUFC1, NDUFC2, NDUFC2-KCTD14, NDUFS1, NDUFS2, NDUFS3, NDUFS4, NDUFS5, NDUFS7, NDUFV1, NDUFV3, NEAT1, NEB, NEBL, NECAB1, NECAP2, NECTIN1, NECTIN2, NEDD1, NEDD4, NEDD4L, NEFH, NEFM, NEIL2,
NEIL3, NEK1, NEK2, NEK5, NEK6, NEK7, NEK9, NELFA, NELFB, NELFCD, NELL1, NEMF, NENF, NEO1, NES, NETO2, NEU3, NEURL1B, NEURL2, NEURL3, NEURL4, NEUROD1, NEUROD2, NEUROG1, NEUROG2,
NEUROG3, NEXN, NF2, NFAT5, NFATC1, NFATC2, NFATC2IP, NFATC3, NFATC4, NFE2, NFE2L3, NFIC, NFIL3, NFIX, NFKB1, NFKB2, NFKBIA, NFKBIB, NFKBID, NFKBIL1, NFKBIZ, NFS1, NFU1, NFX1, NFXL1,
NFYA, NFYB, NFYC, NGDN, NGFR, NGLY1, NGRN, NHEG1, NHEJ1, NHERF1, NHLH1, NHLRC3, NHP2, NHS, NHSL1-AS1, NHSL3, NIBAN1, NIBAN3, NICOL1, NID1, NIN, NINJ1, NINL, NIP7, NIPA1,
NIPA2, NIPAL1, NIPAL3, NIPBL, NIPSNAP1, NIPSNAP2, NIPSNAP3A, NIPSNAP3B, NIT1, NIT2, NKAIN1, NKAIN3, NKAIN4, NKAP, NKAPD1, NKAPL, NKAPP1, NKD2, NKG7, NKIRAS1, NKIRAS2, NKPD1, NKRF, NKTR, NKX1-2,
NKX2-3, NKX2-5, NKX2-8, NKX3-1, NKX3-2, NLE1, NLGN3, NLK, NLN, NLRP12, NLRP14, NLRX1, NMB, NMD3, NME1, NME1-NME2, NME2, NME4, NME6, NME7, NMI, NMNAT1, NMNAT2, NMNAT3, NMRAL1,
NMRK1, NMT1, NMT2, NMU, NMUR1, NNT, NOA1, NOB1, NOBOX, NOC2L, NOC4L, NOCT, NOD1, NODAL, NOG, NOL10, NOL11, NOL4, NOL6, NOL7, NOL8, NOL9, NOLC1, NOM1, NOP10,
NOP14, NOP14-AS1, NOP16, NOP2, NOP53, NOP56, NOP58, NOP9, NOS1, NOS1AP, NOS2, NOSIP, NOSTRIN, NOTCH1, NOTCH2NLA, NOTUM, NOVA1, NOVA2, NOXA1, NOXO1, NPAS1, NPAS2, NPAS4, NPAT, NPB,
NPBWR2, NPC1, NPC1L1, NPC2, NPDC1, NPFF, NPFFR1, NPFFR2, NPHP1, NPHP4, NPLOC4, NPM1, NPM2, NPM3, NPNT, NPPA-AS1, NPPC, NPR1, NPR2, NPR3, NPRL2, NPRL3, NPTN, NPTX1, NPTXR,
NPY1R, NPY2R, NQO1, NQO2, NR0B2, NR1D1, NR1D2, NR1H2, NR1H3, NR1H4, NR2C1, NR2C2, NR2C2AP, NR2E1, NR2E3, NR2F1, NR2F2, NR2F6, NR3C1, NR3C2, NR4A1, NR4A2, NR4A3, NR5A1, NR6A1,
NRAD1, NRAS, NRBF2, NRBP1, NRCAM, NRDC, NRDE2, NRG2, NRG3, NRGN, NRIP1, NRIP2, NRIP3, NRN1L, NRP1, NRP2, NRROS, NRSN2, NSA2, NSD1, NSDHL, NSFL1C, NSG1, NSG2, NSL1,
NSMAF, NSMCE1, NSMCE2, NSMCE3, NSMCE4A, NSMF, NSUN2, NSUN4, NSUN6, NSUN7, NT5C, NT5C1A, NT5C2, NT5C3A, NT5DC1, NT5DC2, NTAN1, NTHL1, NTMT1, NTN3, NTN4, NTN5, NTNG1, NTNG2, NTRK1,
NTRK2, NTRK3, NTSR1, NUAK2, NUBP1, NUCB1, NUCB2, NUCKS1, NUCLEOLIN, NUDC, NUDCD1, NUDCD2, NUDCD3, NUDT1, NUDT13, NUDT15, NUDT16L1, NUDT16L2P, NUDT17, NUDT19, NUDT2, NUDT21, NUDT3, NUDT4, NUDT4B,
NUDT5, NUDT6, NUDT7, NUDT8, NUDT9, NUF2, NUFIP1, NUFIP2, NUGGC, NUMB, NUMBL, NUP107, NUP133, NUP153, NUP155, NUP160, NUP188, NUP205, NUP210, NUP210L, NUP214, NUP35, NUP37, NUP42, NUP43,
NUP50, NUP54, NUP58, NUP62, NUP62CL, NUP85, NUP88, NUP93, NUP98, NUPR1, NUS1, NUSAP1, NUTF2, NVL, NXF1, NXF3, NXNL2, NXPH2, NXPH3, NXPH4, NXT1, NXT2, NYNRIN, OAF, OARD1,
OAS3, OAZ1, OAZ2, OAZ3, OBI1, OBP2B, OBSCN, OBSL1, OCA2, OCEL1, OCIAD1, OCIAD2, OCLN, OCRL, OCSTAMP, ODAD1, ODAD3, ODF2, ODR4, OFD1, OGA, OGDH, OGFOD1, OGFOD3, OGFR,
OGG1, OGT, OIP5, OIP5-AS1, OIT3, OLA1, OLFML2A, OLFML2B, OLIG3, OMP, ONECUT1, ONECUT2, ONECUT3, OOEP, OPA1, OPA3, OPCML, OPHN1, OPRK1, OPRL1, OR10A5, OR10AD1, OR10G3, OR10G8, OR10H3,
OR10S1, OR10V2P, OR10W1, OR11H4, OR11H6, OR13C9, OR13H1, OR14C36, OR1F1, OR1G1, OR1I1, OR1J1, OR1K1, OR1L4, OR1L8, OR1N2, OR1Q1, OR2A14, OR2A2, OR2A5, OR2AE1, OR2AT4, OR2B11, OR2C1, OR2C3,
OR2D2, OR2D3, OR2F1, OR2F2, OR2G2, OR2M2, OR2M4, OR2S2, OR2T1, OR2T6, OR2V2, OR2W5, OR4C3, OR4D5, OR4D6, OR4F15, OR4F6, OR4K2, OR4N2, OR4N4, OR4S1, OR4X2, OR51B2, OR51B5, OR51D1,
OR51E1, OR51F2, OR51G2, OR51I1, OR51I2, OR51Q1, OR51S1, OR51T1, OR52A1, OR52B2, OR52B4, OR52E8, OR52H1, OR52M1, OR52N4, OR52R1, OR56A3, OR56B4, OR5AC2, OR5AU1, OR5B12, OR5B21, OR5M1, OR6A2, OR6B1,
OR6C65, OR6C76, OR6S1, OR6V1, OR6W1P, OR7C2, OR8B4, OR8D1, ORAI1, ORAI2, ORC1, ORC2, ORC3, ORC4, ORC5, ORC6, ORM1, ORM2, ORMDL2, ORMDL3, OS9, OSBP, OSBP2, OSBPL10, OSBPL1A,
OSBPL2, OSBPL3, OSBPL6, OSBPL7, OSBPL8, OSBPL9, OSCAR, OSCP1, OSER1, OSGEP, OSGEPL1, OSGIN2, OSM, OSMR, OSR2, OSTC, OSTF1, OSTM1, OTOF, OTOP1, OTOP2, OTUB1, OTUB2, OTUD1, OTUD3,
OTUD4, OTUD5, OTUD6A, OTUD6B, OTUD7B, OTX1, OVCA2, OVCH1, OVGP1, OVOL1, OVOL2, OXA1L, OXCT1, OXCT2, OXER1, OXLD1, OXNAD1, OXSM, OXTR, P2RX2, P2RX4, P2RX5, P2RX5-TAX1BP3, P2RX6, P2RX7,
P2RY1, P2RY11, P2RY6, P2RY8, P3H1, P3H3, P3H4, P4HA1, P4HA2, P4HA3, P4HB, P4HTM, PA2G4, PA2G4P4, PAAF1, PABIR1, PABIR2, PABIR3, PABPC1, PABPC1L, PABPC4, PABPN1, PACRGL, PACS1, PACS2,
PACSIN2, PACSIN3, PADI2, PADI6, PAEP, PAF1, PAFAH1B2, PAFAH2, PAG1, PAGE4, PAGE5, PAGR1, PAH, PAICS, PAIP1, PAIP2, PAK1IP1, PAK2, PAK3, PAK4, PALB2, PALD1, PALM, PALM2AKAP2, PALM3,
PALMD, PALS1, PALS2, PAM16, PAN2, PAN3-AS1, PANK1, PANK2, PANX1, PAOX, PAPLN, PAPOLA, PAPOLG, PAPPA, PAPSS1, PAQR3, PAQR4, PAQR5, PAQR6, PAQR7, PAQR8, PARD3, PARD6A, PARD6B, PARD6G,
PARK7, PARL, PARN, PARP1, PARP10, PARP14, PARP16, PARP2, PARP3, PARP4, PARP6, PARP8, PARP9, PARPBP, PARVA, PASK, PAWR, PAX3, PAX4, PAX6, PAX6-AS1, PAX7, PAX8, PAX9, PAXBP1,
PAXIP1, PAXX, PBDC1, PBK, PBLD, PBX3, PC, PCBD1, PCBD2, PCBP1, PCBP1-AS1, PCBP2, PCBP3, PCCA, PCCB, PCDH1, PCDH10, PCDH12, PCDH15, PCDH7, PCDH9, PCDHAC1, PCDHAC2, PCDHB1, PCDHB5,
PCDHGA1, PCDHGA5, PCDHGA7, PCDHGA8, PCDHGB1, PCDHGB3, PCDHGB4, PCDHGB5, PCDHGB6, PCDHGB7, PCDHGB8P, PCDHGC3, PCDHGC5, PCED1A, PCED1B, PCGF2, PCGF3, PCGF5, PCID2, PCIF1, PCK1, PCK2, PCLAF, PCLO, PCM1,
PCMTD1, PCMTD2, PCNA, PCNA-AS1, PCNAP1, PCNP, PCNX1, PCNX3, PCNX4, PCOLCE, PCOLCE2, PCOTH, PCP2, PCSK1, PCSK5, PCSK7, PCSK9, PCYOX1, PCYOX1L, PCYT1A, PCYT1B, PCYT2, PDCD10, PDCD11, PDCD2L,
PDCD5, PDCD6, PDCD6IP, PDCD7, PDCL, PDCL2, PDCL3, PDE10A, PDE12, PDE1A, PDE1C, PDE3B, PDE4A, PDE4B, PDE4DIP, PDE5A, PDE6A, PDE6D, PDE6G, PDE7A, PDE8A, PDE9A, PDGFA, PDGFB, PDGFD,
PDGFRA, PDGFRB, PDHA1, PDHB, PDHX, PDIA5, PDIK1L, PDK1, PDK3, PDK4, PDLIM1, PDLIM2, PDLIM4, PDLIM5, PDLIM7, PDP1, PDP2, PDPN, PDRG1, PDS5A, PDS5B, PDSS1, PDSS2, PDX1, PDXDC1,
PDXK, PDXP, PDYN, PDZD2, PDZD8, PDZK1IP1, PEAK1, PEAK3, PEAR1, PEBP1, PECAM1, PECR, PEG10, PELI1, PELI2, PELI3, PELP1, PEMT, PENK, PEPD, PER1, PER2, PER3, PERM1, PERP,
PET117, PEX1, PEX11A, PEX11B, PEX12, PEX13, PEX14, PEX26, PEX3, PEX39, PEX5, PEX6, PEX7, PF4, PF4V1, PFAS, PFDN2, PFDN4, PFDN5, PFKFB1, PFKFB2, PFKFB3, PFKFB4, PFKL, PFKM,
PFN2, PFN4, PGAM2, PGAM5, PGAP2, PGAP3, PGBD2, PGBD4, PGBD5, PGD, PGF, PGGT1B, PGLS, PGM2, PGM2L1, PGM3, PGP, PGPEP1, PGRMC1, PGRMC2, PGS1, PHACTR4, PHAX, PHB1, PHC1,
PHC3, PHETA2, PHEX, PHF1, PHF10, PHF12, PHF13, PHF14, PHF19, PHF2, PHF20, PHF20L1, PHF21A, PHF5A, PHF6, PHF8, PHGDH, PHGR1, PHIP, PHKA2, PHKB, PHKG1, PHKG2, PHLDA2, PHLDA3,
PHLDB1, PHLDB3, PHOSPHO2, PHOSPHO2-KLHL23, PHOX2A, PHPT1, PHRF1, PHTF1, PHTF2, PHYH, PHYHD1, PHYKPL, PI16, PI4K2A, PI4K2B, PI4KB, PIANP, PIAS1, PIAS2, PIAS3, PIAS4, PIBF1, PICALM, PICK1, PICSAR,
PID1, PIEZO1, PIEZO2, PIF1, PIGB, PIGF, PIGK, PIGL, PIGM, PIGN, PIGO, PIGP, PIGQ, PIGR, PIGS, PIGT, PIGU, PIGV, PIGW, PIGX, PIGY, PIGZ, PIH1D1, PIH1D2, PIK3AP1,
PIK3C3, PIK3CA, PIK3CD, PIK3CG, PIK3IP1, PIK3R1, PIK3R2, PIK3R3, PIKFYVE, PILRB, PIM2, PIM3, PIN1, PIN4, PINK1, PINX1, PIP4K2A, PIP4K2B, PIP5K1B, PIP5KL1, PIR, PIR-FIGF, PISD, PITPNA, PITPNB,
PITPNC1, PITPNM2, PITPNM3, PITRM1, PITX2, PJA2, PJVK, PKD1L2, PKD2, PKD2L2, PKDCC, PKHD1L1, PKIB, PKM, PKN1, PKN2, PKN3, PKNOX1, PKNOX2, PKP1, PKP3, PKP4, PLA2G12A, PLA2G12B, PLA2G15,
PLA2G2C, PLA2G2F, PLA2G3, PLA2G4B, PLA2G4F, PLA2G7, PLAA, PLAAT3, PLAAT4, PLAC1, PLAC4, PLAC8, PLAG1, PLAGL1, PLAGL2, PLAUR, PLB1, PLCB2, PLCB4, PLCD3, PLCG1, PLCL1, PLCL2, PLCXD1, PLD1,
PLD2, PLD3, PLD4, PLD6, PLEC, PLEKHA2, PLEKHA4, PLEKHA8, PLEKHA8P1, PLEKHB1, PLEKHB2, PLEKHD1, PLEKHF1, PLEKHF2, PLEKHG2, PLEKHG3, PLEKHG5, PLEKHG6, PLEKHG7, PLEKHH1, PLEKHH2, PLEKHH3, PLEKHJ1, PLEKHM2, PLEKHO1,
PLEKHO2, PLGRKT, PLIN3, PLIN4, PLIN5, PLK1, PLK2, PLK3, PLK4, PLK5, PLLP, PLOD1, PLOD3, PLPBP, PLPP1, PLPP2, PLPP3, PLPP4, PLPP5, PLPP6, PLPPR1, PLPPR2, PLPPR3, PLPPR4, PLRG1,
PLS1, PLSCR3, PLSCR4, PLTP, PLXDC2, PLXNA2, PLXNA4, PLXNB1, PLXND1, PM20D2, PMAIP1, PMEL, PMF1, PMF1-BGLAP, PMM2, PMPCA, PMPCB, PMS2, PMS2P1, PMS2P4, PMS2P5, PMVK, PNISR, PNKD, PNKP,
PNLDC1, PNMA2, PNMA3, PNMA8B, PNMT, PNN, PNO1, PNP, PNPLA1, PNPLA2, PNPLA4, PNPLA5, PNPLA6, PNPLA7, PNPLA8, PNPT1, PNRC1, PNRC2, POC1A, POC1B, POC1B-GALNT4, POC5, PODN, PODNL1, PODXL2,
POFUT1, POFUT2, POFUT3, POGK, POGLUT2, POGLUT3, POLA1, POLA2, POLB, POLD1, POLD2, POLD3, POLD4, POLDIP2, POLDIP3, POLE, POLE2, POLE3, POLE4, POLG, POLG2, POLH, POLK, POLR1A, POLR1B,
POLR1D, POLR1E, POLR1G, POLR2A, POLR2B, POLR2C, POLR2D, POLR2E, POLR2F, POLR2G, POLR2I, POLR2K, POLR2L, POLR3B, POLR3C, POLR3D, POLR3E, POLR3F, POLR3G, POLR3GL, POLR3H, POLR3K, POLRMT, POM121L2, POMGNT1,
POMK, POMP, POMT1, POMT2, PON2, POP1, POP5, POP7, POR, PORCN, POT1, POU2AF1, POU2AF3, POU2F1, POU2F2, POU2F3, POU3F1, POU3F2, POU3F3, POU4F1, POU4F2, POU4F3, POU5F2, POU6F1, POU6F2,
PP12613, PP2D1, PPA1, PPA2, PPARA, PPARGC1B, PPAT, PPCDC, PPDPF, PPFIA1, PPFIA3, PPFIBP1, PPFIBP2, PPHLN1, PPIA, PPIB, PPIC, PPID, PPIE, PPIEL, PPIF, PPIG, PPIH, PPIL1, PPIL4,
PPIL6, PPL, PPM1B, PPM1D, PPM1E, PPM1G, PPM1H, PPM1J, PPM1K, PPM1L, PPM1N, PPME1, PPOX, PPP1CA, PPP1CB, PPP1CC, PPP1R12A, PPP1R12B, PPP1R12C, PPP1R13B, PPP1R13L, PPP1R14A, PPP1R14B, PPP1R14C, PPP1R14D,
PPP1R15A, PPP1R15B, PPP1R16B, PPP1R1C, PPP1R2, PPP1R21, PPP1R35, PPP1R37, PPP1R3B, PPP1R3C, PPP1R3D, PPP1R3E, PPP1R3F, PPP1R3G, PPP1R42, PPP1R7, PPP1R8, PPP1R9B, PPP2CA, PPP2CB, PPP2R1B, PPP2R2A, PPP2R2C, PPP2R2D, PPP2R3B,
PPP2R3C, PPP2R5A, PPP2R5B, PPP2R5C, PPP2R5D, PPP2R5E, PPP3CA, PPP3CA-DT, PPP3CB, PPP3CC, PPP3R1, PPP4R1, PPP4R1L, PPP4R3A, PPP4R3B, PPP5C, PPP6C, PPP6R1, PPP6R3, PPRC1, PPT1, PPTC7, PPWD1, PPY2P, PQBP1,
PRADC1, PRAMEF12, PRC1, PRCC, PRCD, PRCP, PRDM1, PRDM10, PRDM10-DT, PRDM11, PRDM12, PRDM13, PRDM14, PRDM15, PRDM5, PRDM6, PRDM7, PRDX1, PRDX2, PRDX3, PRDX4, PRDX6, PREB, PRECSIT, PRELID1,
PRELID3A, PRELID3B, PREP, PREPL, PREX1, PREX2, PRF1, PRG3, PRH1-PRR4, PRICKLE1, PRICKLE3, PRICKLE4, PRIM1, PRIM2, PRIMA1, PRIMPOL, PRKAA1, PRKAB1, PRKAB2, PRKACA, PRKACB, PRKAG1, PRKAG2, PRKAG3, PRKAR1A,
PRKAR1B, PRKAR2A, PRKAR2B, PRKCA, PRKCB, PRKCD, PRKCE, PRKCI, PRKCQ, PRKCSH, PRKD1, PRKDC, PRKG1, PRKRA, PRKRIP1, PRKX, PRLH, PRLR, PRMT1, PRMT2, PRMT3, PRMT5, PRMT6, PRMT7, PRMT8,
PRMT9, PRND, PRNP, PROB1, PROCA1, PROCR, PROKR2, PROM2, PRORP, PRORSD1P, PROS1, PROSER1, PROSER2, PROX1, PRP4K, PRPF18, PRPF19, PRPF3, PRPF31, PRPF38A, PRPF38B, PRPF39, PRPF4, PRPF40A, PRPF40B
